Subcutaneous Hemorrhage
Homo sapiens, Harmonizome dataset DisGeNET Gene-Disease Associations

This term refers to an abnormally increased susceptibility to bruising (purpura, petechiae, or ecchymoses). (Human Phenotype Ontology, HP_0001933)

Link: https://www.disgenet.org/browser/0/1/0/C0854107
Set type: disease
Association: gene-disease associations curated from genetic association studies
Measurement: genetic association by data aggregation from genome-wide association and other genetic association studies

Genes (16):
AKT1 CBS EPHB2 KRT14 KRT5 MYORG NOTCH3 PDGFB PDGFRB PLOD1 PTEN SLC20A2 SLC35A1 TLR4 VEGFA XPR1
